PHOX2B (paired like homeobox 2B)
Homo sapiens, ChEA3 tissue library, all tissues

Content: genes co-expressed with the factor in samples of this tissue

Co-expressed genes (300):
TLX2, PHOX2A, HAND2, NBAS, DDX1, LRATD1, GFRA2, ANTXR1, CHRNA3, THSD7B, KIF26A, TMPRSS15, CHAT, MARCHF11, SLC6A2, TBX2, SHD, EML5, RET, DBH, PRPH, XKR7, MAB21L2, MYCN, SLC18A3,
CELF6, ALK, FAM222A, CEP44, EYA2, DQX1, IGFBPL1, CBX2, AC090286.2, RGS5, CSMD2, MYCL, ARHGAP36, TWIST1, DOK4, PLEKHA6, CTB-179I1.1, GLYATL1B, FAM163A, SLIT3, RCOR2, GPRIN1, SLC5A7, CELF3, UNC5B,
CDH24, EBF4, CLVS2, CELSR3, AC009336.19, KIF21A, UNC5C, CRACD, HMGB1P11, NEFL, CCKAR, C14orf132, WDR74, CERK, ADAM22, ONECUT2, CBX1, TMEM179, CNTFR, CCT3, EFNA2, PRSS12, CHRNB2, DCHS1, AVPR1A,
MAB21L1, DACH1, DCAF7, NTRK1, GRIK3, HOXD9, MTCL3, ELAVL4, TLCD3B, L1CAM, FERP1, NEFM, KLHL13, ATCAY, SLC6A15, ANKRD13B, MEIS1, SLC10A4, HCRTR2, ALYREF, UNC5A, RP11-794C22.2, PANK3, SSTR2, AFAP1,
RP3-403A15.5, HOXD3, NSG2, CHRNB4, MTCL2, PCDHB3, RHBDL3, MTMR4, PCBP4, TSPAN18, SRRM4, RIMS3, CYP26B1, RS1, RBP1, EXOC3L1, DPYSL4, DDX11L16, CACNA1B, HCN3, SORCS1, NKAIN1, PTPRS, PRRC2B, HAND1,
TBC1D16, ILF3, NT5DC2, E2F1, KCNQ2, SMAD9, KIAA1549, MEX3A, BRSK2, NSD2, FSCN1, RBMS3, UCHL1, SSBP3, IGSF3, ELAVL2, SMARCA4, KCNB2, ADGRL1, TEX101, SAMD11, GNAT3, MCHR1, PRRT4, VANGL2,
PHF21B, CHD3, SBK1, ADAP1, RPL12P17, ATOH8, CRMP1, MEIS3, ZNF664, ESRRG, YBX1, UBE2O, KCNG1, MAML3, TRIM67, ZNF354B, LRRC37A4P, DYNC1H1, NTN3, KREMEN1, DRD2, MDGA1, PIP5K1A, ARHGEF34P, HOXD13,
SIRT4, ANK2, FOXK2, GRM2, MARCKSL1, CRABP2, KDM1A, SPTBN2, TENM4, CCAR2, TMEM132E, MYT1, CGREF1, SETDB1, KPNB1, CHD4, CEP170, ZNF704, DRGX, B4GALNT4, DHX40, GPC2, HOXD4, UBTF, DKK2,
GFRA1, TMPO, CBX8, BTNL2, PRIMA1, PFN4, CACNA2D1, RP11-958N24.1, GRK3, ZNF618, DBN1, CLSTN2, RLF, HOXD8, ADD2, IGF2BP1, BICD1, KIF26B, STMN2, NIPSNAP1, PLXNA4, GNG4, CCDC136, SARM1, RALGDS,
PODXL2, NKX6-1, PKD1, TRIT1, PAFAH1B3, TNPO2, DPYSL5, ASS1, ACLY, GPSM1, KCNT2, RNF144A, POLE, WDR82, CACNA2D2, GPR173, SLC4A8, CENPV, GTF2I, RIMS4, NELL2, IGLON5, PLCG1, ZMIZ1, FNDC5,
DISP3, PRKDC, TNPO1, HMX1, INSM1, CSNK1E, PSMD4, LRFN3, ZNF423, GNAL, MAGEA10, TUB, PTMS, DVL3, SV2C, WNK2, BCL7A, ADGRL2, PYGO2, GLIPR1L2, SMARCD1, DUSP8, TCF3, IGSF9B, GRIK5,
CACNG4, ARVCF, ATP1A3, LZTS1, INSRR, ELOA3P, AC009065.1, STAC, VPS4A, MACROH2A2, HDGF, HTR3A, ST18, ZNF653, RBFOX2, NME1, H3C1, REC8, ELAVL3, ELOA3DP, FAM167A, CYB561, JPT1, CRYBG3, TTBK1
